# acyl-CoA hydrolase activity (GO:0047617)

Organism: Danio rerio
Source: FishEnrichr library GO Molecular Function 2018
Set type: genes annotated to a Gene Ontology molecular function

Genes (14):
acot11a, acot11b, acot12, acot13, acot16, acot17, acot18, acot19, acot20, acot21, acot22, acot7, acot8, acot9.1
